# ZEB1

Organism: Homo sapiens
Source: Harmonizome dataset JASPAR Predicted Human Transcription Factor Targets 2025
Set type: transcription factor
Association: target gene-transcription factor associations predicted using known transcription factor binding site motifs
Measurement: association by computational motif search

zinc finger E-box binding homeobox 1. This gene encodes a zinc finger transcription factor. The encoded protein likely plays a role in transcriptional repression of interleukin 2. Mutations in this gene have been associated with posterior polymorphous corneal dystrophy-3 and late-onset Fuchs endothelial corneal dystrophy. Alternatively spliced transcript variants encoding different isoforms have been described.[provided by RefSeq, Mar 2010] (NCBI Entrez Gene Database, 6935)

Genes (2500):
CLUL1, VDR, KRTAP5-11, CENPS-CORT, EPPK1, ZNF835, MOCOS, GET4, LDHAL6A, LRATD2, GPS1, FZR1, LAMP1, LYNX1, SCGB1C2, LDLRAD1, ASTL, TSPY10, RGS9BP, SUPT20HL2, NRIP3, SAP25, METAP1D, TIMCC, SRMS,
CGB8, PRKAR1B, TGFBRAP1, PTPMT1, PHPT1, ZC3H12A, GTPBP6, ACAP3, DDX18, USP32, OGFOD3, KLRG2, LMBR1, DLL1, LRFN1, KRTAP9-9, KRTAP9-7, PIM2, TMEM213, BEX2, SUMO2, YDJC, KLHL30, SLC4A1, CERS3,
KIF12, TMEM52, LY6D, PSG8, MAMDC4, GOLT1A, KRTAP5-2, KCNH8, UBTD1, CSTB, SLC12A8, TRPV3, GPM6B, COBL, LRRC26, SDF4, SLC7A4, GRHL2, PICK1, H4C15, JOSD1, IGF2R, CD164L2, CGB3, SYSRN,
AK1, NDUFS3, SPPL3, AK8, SPTB, CELF1, ZNF814, RRP7A, SMIM44, PPP1R1B, MRPL40, HEXD, RNF103-CHMP3, DESI2, FAM131C, NGB, ETF1, MRPL30, ZNF565, CUTA, UQCR11, FAM184B, COXFA4L2, RIPK2, NOP2,
GDNF, MAPRE2, DCDC2C, MROH6, TEX28, TKTL1, KRTAP9-2, CYP4B1, BRF1, MFSD8, CST5, ANXA8L1, ZNF324, SGPP2, LILRA6, EXD3, IGFALS, OR2V1, KCNJ11, FLT3LG, GINS2, NOXA1, FYB2, SCYGR7, ILDR1,
JUP, TARP, VPS72, LOC107987479, AZIN1, LRRC37A3, JAKMIP3, RHOD, SLC25A12, ANO9, SERINC4, KPNA7, KCTD11, CCDC166, FGF22, TMEM238, SPMIP5, ERCC3, EIF2AK2, GGACT, CSP2, PWWP2A, LTB4R, MIF4GD, PLCXD1,
CIDEB, DOC2A, DSG1, DUSP13B, PLD6, RGS14, FZD9, RBM15B, VPS11, LIMK1, SCAP, TNS1, UCMA, H2AC11, CEL, CLEC18C, LPAR2, ROM1, RCC2, NMRK2, DSCAML1, SLC1A6, POLG2, GOLGA8B, PRTN3,
MTUS1, CYP26A1, TERT, RAB11FIP1, CGREF1, USP48, ACBD7, ZNF180, PLXNB1, SACK1E, SLC4A2, HAGHL, HS3ST1, PMVK, CT45A8, CALY, NEIL2, SLC29A2, NPTX1, SYNGR3, PTGER1, WNT3A, ECI1, CEP170B, MRPL37,
ARMC12, AARSD1, S100A14, ENTHD1, TBC1D3I, ATIC, GTF3A, MZB1, HRAS, DYRK1B, OLFM2, CHTF18, PROC, SLC33A2, INO80, MAP7D2, CDK5RAP3, STON2, ZBED1, DHRSX, RAB18, NAT8, MMAB, MRPS2, SFXN4,
TEC, FMNL3, TELO2, TRIM37, PNMA3, WDSUB1, HEATR5B, PRKCSH, KANK3, GPATCH11, FBXO15, CNRIP1, CTAG1B, ZCCHC2, CORIN, KDM6B, SLC6A3, PLEKHA7, SOCS1, MMACHC, TBC1D3G, RENBP, PXDNL, CIART, DNAAF5,
SPNS1, H3C7, HOXB7, GLS2, SRSF2, SLC22A16, PEPD, RAB3A, COMMD8, FOXRED2, CD55, MYBBP1A, DDN, RNF113B, CCER1, TMEM150C, POTEF, TMEM41B, ZNF667, ATP8B3, NT5C1B-RDH14, SLC25A31, LY75-CD302, BOLA2B, ENO1,
SLC7A6OS, PRMT7, SLC45A3, PNMA6E, PNMA6A, ARHGAP12, SLC25A6, LYNX1-SLURP2, ARPIN-AP3S2, ATXN1, MLIP, ITSN2, MX1, SCARB1, PCDHA6, CEP131, SH3BP5, TTC24, TIPE2, CLEC4C, SLC52A3, WFDC5, LGALS3BP, PEX11A, APOL5,
CLCF1, COL26A1, TNFAIP8L2-SCNM1, ADTRP, SLC46A1, PLEKHG7, IL4, ZNF512B, WDR93, AAAS, DENND2D, CYTH3, PRDM4, WFIKKN1, SLC24A4, GPD1, FXYD2, STRBP, PLXNB3, RNF14, RRAGC, CAPN8, SYT12, SLC48A1, FAAP100,
TENT5B, TMEM238L, PLA2G2F, SEL1L3, VSTM1, DAND5, USP38, PAIP1, FXYD7, IGFN1, TPSD1, EBNA1BP2, SCNN1G, C1QTNF1, LPIN1, KYAT1, KRTAP2-3, KLK12, KRTAP9-6, ITIH1, GPAA1, SPINK2, RNPEPL1, RAB43, TMEM233,
CIMIP2B, ALPP, FOXN1, RHOT2, SLC24A1, PSG11, NFRKB, RNASE1, RPEL1, PRDM15, SLC26A6, NDUFS6, REXO2, ARAP1, GKN1, SFT2D3, YIPF2, TIMM29, PRND, TBC1D28, IL34, ADAMTS13, CLCN7, NPM3, DYM,
PGLYRP4, SLC1A7, ARC, TERB1, SPMAP2, KLK5, ITM2C, MIEF2, RABGGTA, ACD, HMOX2, CBFA2T3, FLCN, LHB, CD33, KRTAP12-2, ATP1A4, MPZ, AURKAIP1, MOGAT2, MOGAT3, OR5C1, CSRP1, HBQ1, SEMA3B,
PLEKHD1, MCHR2, PDE4C, SCRIB, MAP7, GDAP1, HSPBP1, DHH, CDH15, HHAT, PRSS53, GALT, FAM9A, CEP295NL, NRAS, ATXN2, DHX58, P3H4, NRN1, RAB4A, UQCC2, SLC41A2, MYEOV, CFAP298, VPS26C,
CFAP298-TCP10L, P2RX2, CGB1, HSD17B4, TBC1D9B, TNR, OR3A2, FIGLA, MISP, RHPN2, PAIP2B, STAU1, CRB3, PPARA, COX7A1, FOXI3, CCER2, STRC, CTSH, UBL4A, TFAP2A, DDB1, WWP2, ATP2C2, UBFD1,
GH2, NKG7, ARSF, CYP11B1, SCARA3, STK25, DHCR7, CLEC18A, MAT1A, OR13J1, KRTAP5-7, GGT6, C1QC, DGCR6L, SELENOP, NPIPA6, EPS8L2, OIP5, LOXHD1, APOBEC2, SCARF1, CHI3L1, EEF1D, GRK6, TUBB,
HS3ST6, MMP3, HOXB1, PANO1, MRPL36, SRP9, VSIG8, ABCC12, SAGE1, SLC38A1, FADD, SMKR1, CMTM2, TFRC, AVEN, ZBTB45, ANKRD27, MVK, FA2H, TRAP1, DNAJC5, PKNOX1, GLP2R, EXPH5, CC2D1A,
MINDY4, NFILZ, GSG1L2, DNPH1, CTSD, PTDSS2, SDE2, TMEM219, RAPSN, CPT1A, ZFP57, COLEC12, MED28, GNPDA1, CDKN2C, TAMM41, VN1R2, FKBP5, MARCHF8, CCNI2, GPR68, PRPH2, DENND2A, EPS15, SPAG9,
PLP2, REPS1, SLC6A4, CREB3L4, NDUFAB1, ZIK1, CLSTN1, NADK, TUT4, DYNLT4, ODAD2, RAB40C, TASP1, FBXO32, TJP3, PLAGL1, LINGO1, KCP, KRIT1, AQP12B, SEC14L2, TPSG1, RAB40B, FYCO1, ZNF534,
LOC102724428, GEMIN7, CLEC2L, NPDC1, CACNA1H, HYAL3, RSPH6A, ANKIB1, NAA80, HYCC1, PRR23D2, TRAPPC5, AGRP, CPLX3, SLC22A1, POLR1G, ACOD1, TSR3, LRIG3, GNPTG, FAM178B, DUT-AS1, TMED1, REEP1, L1CAM,
POP5, AMDHD2, SYT5, FHAD1, CACNB4, COL8A2, RABL2A, CCBE1, PCDHA4, HSDL1, STK39, DNAAF1, SMIM19, RPUSD1, GNL2, CTSF, THAP8, WDR62, MIPEP, WASHC2A, CD247, IRX4, ELL3, KLHL24, ABCC5,
SNAPC4, TCEAL8, TMTC4, BATF3, PRAG1, MTLN, PLD3, RTN4RL2, DDX51, CD2BP2, SLC30A5, MCRIP1, RIOX2, PLPP2, SEPTIN11, GBX1, DCXR, SIGLEC11, ANKRD33, CTPS2, PAX8, NME3, GGTLC3, ZBTB18, GRIPAP1,
TBC1D7, DAG1, AGPS, EIF4EBP3, QDPR, ZNF296, BPTF, FBXW8, MUC5B, NFE2L2, RPH3AL, POLGARF, SLC75A1, RNASET2, UROS, SURF1, SURF2, SESTD1, GLIS1, TGOLN2, INO80D, SSBP2, PACSIN1, SLC35A2, LTK,
CASTOR1, DEFB106B, UBE2B, CDKL3, IL1RAPL2, ILF3, MPC1L, SACK1F, POTEH, ZZZ3, TRPM7, SCO2, RRAGB, PTPRS, CCDC169-SOHLH2, ATP7A, PGK1, BAX, FAM174C, TEX12, ANKRD37, RBMY1D, DVL2, SLC7A5, PPP1R3B,
EEF1AKMT4-ECE2, LPAR1, CCDC158, ZNF593OS, PPHLN1, YAF2, TBC1D20, UBR5, ADAMTS17, NAGPA, NEURL3, MEGF11, EIF5A2, TLX2, UCKL1, ELOVL1, PDZD4, KDELR2, PLA2G2C, ZNF146, ANHX, UBXN1, TTC21B, BLOC1S2, PIGQ,
NHLRC4, SHANK2, DDI1, GPR143, ABLIM1, GPHRA, COL9A2, IL3RA, TEKT2, EVPLL, APOC2, TAC3, ZNF782, GRTP1, PLCG2, CST4, SLURP1, SLFNL1, RFX2, SLC7A8, CARNS1, TMEM86B, EIF3G, PRAP1, CIB4,
PADI6, ANXA7, KRTAP9-1, KRTAP9-4, HMMR, KLHL23, GHRH, MAFK, RXRA, AIRE, CDK10, BRICD5, MORN3, SYCP3, CELA3A, NPPB, DNER, LRRC8E, P2RY8, DNMT3L, SPSB1, CYP3A7-CYP3A51P, VBP1, KCNAB2, AWAT2,
HNF1A, GNB1L, SHROOM2, MAB21L4, SLC49A3, LY6L, RTL10, GUCA1ANB-GUCA1A, H2BK1, SCYGR5, EPB41L1, OR2C1, ERVV-2, NAPEPLD, TCAP, FANCG, RPAIN, KDF1, MTIF3, LYG2, AKR1B10, KRT16, TMEM182, SLC27A2, EPX,
FUT3, CIB3, TTC31, ZNF165, KRTAP9-3, GPR179, BOD1L2, HIGD1C, LCK, S100A7A, SP8, GALR3, ZFAND1, AAMP, GDE1, SLC28A3, PNKD, SFTPB, BCS1L, EMC10, GLYAT, TTC39A, SPAM1, GJA4, GPR3,
RNF151, E2F2, SPDYE18, NUBP2, UACA, IL3, MYH16, PGA3, SMTNL2, SEMA4D, TSTD1, BZW2, INTS14, RETREG1, SPEM3, HSFX4, SLC67A2, ADAM12, BCL2L10, YBX2, PLA2G12A, USP36, KIF16B, KLK14, SCGB1D1,
TPSB2, JAKMIP1, IGFBP2, CCDC154, CARD9, MFNG, ADAM29, KLHL26, IL17C, NLRP5, APOA5, CIRBP, TRIB3, GRIFIN, DERL3, CAMSAP3, NUDT14, FBXW4, ARSI, FN3K, SLC25A41, PLIN5, EGFL7, BBC3, PLEKHG3,
RTKN2, RERE, PDZK1IP1, TIMM13, PTCHD3, ASB2, PDF, EMID1, HRNR, JRK, GPX2, SAXO3, FKBP10, AGXT, PPP1R27, SLC22A2, ADGRL1, KLHL18, TMEM178B, TRIM6-TRIM34, FBXL20, THYN1, SLCO1A2, SH3GLB2, ENTPD8,
TBXA2R, SIGIRR, CALHM1, RNASE12, ARNT2, OPRK1, NACAD, CABP5, ACADVL, DTWD2, MFSD6L, BOLL, ZKSCAN7, PRSS50, MCTP1, RASEF, CCNK, ATP6V1C2, HYOU1, GNB1, ACAD8, ADAMTS18, SETD3, HIRIP3, STEAP4,
GABARAP, WIZ, MYO1D, CNOT6L, C1R, MTA1, RAB25, KNSTRN, PSIP1, UFC1, ORAI2, RPLP2, DET1, SUV39H1, NANOS1, CCNJL, DUXB, PI16, JTB, NVL, MPST, FAM90A26, PIGO, SLC22A17, SPDYE1,
ISM2, LRFN3, TINF2, INO80E, HCN2, SLC9A7, GLI2, BEST4, CNGA4, TEX261, DOK7, PIRT, TMPRSS9, TMPRSS4, AKNA, PROP1, SAPCD2, OR10H1, MYO5B, PACC1, FHIP1B, ERLN, SCYGR1, OR1R1, MSMB,
HLA-DQB2, XRCC5, GPC2, CYP4X1, DEFA5, NOSIP, DDI2, TM7SF2, ZNF479, NRN1L, CPOX, TXNDC16, MRO, S100A2, ATP8B1, RGL3, HAUS5, NOL9, IFT172, RIMBP2, ABHD16B, IGFL3, FBXL6, MVP, CYP11B2,
CDX4, POMC, DDX19A, NXPE1, ID3, RBM47, NGEF, PARVB, MEAK7, GPAT3, ACP7, GJB6, BPNT1, NADSYN1, LACRT, ACY1, SEC14L3, KCNN1, ALDH3B2, CREG1, TP53AIP1, CABP7, MORC1, ACTR3C, JMY,
SDHD, PLS1, REPIN1, SBF1, KRT78, TIMM8B, NPIPA2, ECHDC3, EEF1E1, LITAF, SPOCD1, CHGA, FOLR2, SULT1A3, RCHY1, ERN2, SOX10, NBEA, DMGDH, ZNF92, MAP1LC3C, MYH14, EARS2, TIMM10, ANKRD28,
CCDC125, F3, ARMCX5-GPRASP2, BRIX1, TOGARAM1, ATP23, SLURP2, BRME1, CHLSN, SPMAP1, CKMT2, GADD45B, GALNS, PCDHGA5, CHID1, SPINK9, OR9A4, STAB1, CD81, RNF145, SSH3, TSNARE1, GIMAP5, ZMAT3, SNRPA,
CAPN12, SIM2, CYB561, ZNF775, PIWIL1, LY6E, ZMYM1, OTUD1, PDSS2, TMEM253, SLC6A20, ANO10, ITGA11, KLK9, DDRGK1, DSC3, C2CD4C, SUPT20H, PLSCR3, TSNAXIP1, EBF3, ENDOV, TM9SF2, PDCD11, ZNF671,
PISD, SH2D3A, RNF223, TTC34, SDSL, DIDO1, WDR27, DEFB123, AREG, DHRS1, MAP3K9, MAP3K1, KRTAP12-1, FIBCD1, SH3GL2, NCK2, SCAI, BCAT2, PLEKHM3, WWC1, ZNF695, HMGN2, PAEP, TACC1, TACC2,
PRAMEF26, TRPV6, TNFAIP2, SLC39A5, DIRAS2, SNX6, BMP8B, M1AP, OSGIN2, DCBLD1, CDH4, CD5, ANGPT4, VPS4B, PTPRA, ARL5C, MAPKAP1, TVP23A, ZAN, ATP2B3, TACR1, WIPF3, TMEM114, CDKL2, F5,
NUP35, DPP3, NCKIPSD, ATP5MK, ANKRD40CL, TAFAZZIN, CFAP92, TMSB15C, CPEB1, MLXIPL, BEAN1, NIT1, SC5D, SCT, ZSCAN10, RSL1D1, NLRC5, ARHGAP22, MRPS24, SIGMAR1, LMTK3, ARL10, SHMT1, PIAS4, FAF1,
MMP15, CDCP1, POLI, WDR20, SH3GL1, ITPRIPL1, NWD2, PLXNA3, IL2RB, NUDCD3, SGTB, PFDN2, STK4, CNN3, CEP152, SHC2, DUSP12, PKD1L2, SMARCD1, CHAMP1, ELL, SACK1H, PARP6, KDELR3, ABCC3,
TSSK3, KLHL34, CLTB, GSPT1, ACHE, FAM124B, CBLN1, EEF2K, PIK3AP1, C1QL1, NR0B1, HID1, PNPLA5, LAMA5, HSP90AA1, PTPDC1, SFTPA2, SMIM26, GAREM2, CT45A7, TESC, TIMP1, BHMT, MCCC1, HDDC3,
EZR, RAB6B, GPC4, TYMS, ITGB4, RNF126, LCN8, SALL3, ELOF1, CRTAC1, LCNL1, PRKACG, NHERF1, RASGEF1A, SPRN, ALAD, DBX2, AK3, GALNT18, SNX15, TXNDC11, SLC10A4, TMEM132C, FAM110A, FBXL15,
RASSF4, RNF7, KCNIP2, AIFM2, GFOD2, ZDHHC4, PPP1R9B, NPM1, JAG2, SORT1, IZUMO4, PRR20E, KLHL33, VSX2, ANXA11, CDK4, JAZF1, MSMO1, MOB3A, NHSL1, GINS1, TOX2, FYTTD1, TRABD, LARS1,
MARCHF1, MARCHF9, H2AB2, CDPF1, CER1, ITLN2, FAM25G, MYL4, RAPGEFL1, GADL1, NCOR1, CD209, ZNF446, ADD3, CAMKK1, SLN, SIGLEC14, DOCK1, PDHX, CALHM2, PRSS8, CMC4, ACBD6, SIPA1L3, OR11G2,
PTGES3L-AARSD1, ATP6V1C1, SPPL2C, NMNAT3, PTGES3L, ZNF669, WDR87, MRPL3, TPTE, CCDC124, CNTN3, IQCF1, JCAD, CDC37, COX6A2, WFDC1, TRIP6, EIF3K, RALB, MAP4K1, MDN1, SET, DHX35, TBC1D3, ZFYVE26,
XKR9, OR2A2, UTP20, RAB11FIP2, LACTB2, ABHD14B, NTHL1, TBC1D3B, SGO1, IP6K1, TMEM204, ZNRF3, PPY, RPUSD4, SIRAL1, ZNF438, TMEM116, CEACAM1, STMN1, PIP4P1, WASHC2C, NKAIN4, SERF2, PDPN, USP18,
SAMD8, PLSCR1, ZNF136, PPP2R1B, ARL15, USP37, ANGEL1, ZNF404, UBA7, ABCG5, CCDC149, ACVR1C, RFT1, ARFGAP1, UROC1, CDSN, SOAT2, AP1G2, SHROOM1, CNOT9, H2BW1, SCYGR8, MTCH2, XRCC2, NOTCH3,
EFCAB10, NKX6-3, TRIM9, DND1, KLC3, AGAP6, SMIM12, KCNN4, SCML4, GLRX2, CTAG1A, SNTA1, ESRP1, TBC1D26, ARMCX2, PAFAH1B3, RHBDF2, NUP88, CYP2W1, GALNT15, FGF9, NAA40, DNHD1, GID4, PER2,
NOTUM, BCL7C, ALS2, ATPAF2, FN3KRP, PLIN4, ACTG1, SCCPDH, ARHGEF4, ZBTB2, ALDH4A1, HTR6, CAMK1, ZNF329, GTF3C2, GGT1, IVNS1ABP, MON1A, LOC100288966, RNF186, PARVG, SH3BP2, CRYBG2, CBARP, VPS50,
FTCDNL1, BLOC1S1, ABCB6, ABCB8, HELT, MBTD1, ALDH3B1, ZSCAN2, ACOX3, TBK1, SMYD3, NDUFAF1, PGM2, NFX1, UTP18, TET3, CACUL1, DDX54, ZBTB24, SLC35B2, ZBTB37, ACTL7B, IGF2BP3, TNFRSF4, TRIM74,
HEXA, KHSRP, TKTL2, MCM7, ATXN3, SYNJ2, SLC25A13, SUPT3H, PRKCA, OAF, VPS33A, PICALM, AATF, CFAP90, SLC35H1, PHACTR2, NACC2, ABI1, XRCC6, ZNF416, MOB2, HACE1, FGR, FBXO42, HELZ,
HMCES, RABIF, PLA2R1, DYDC1, PHLDA3, NSUN5, DFFB, MPZL1, AZIN2, BCAS1, ADRA1A, MICU2, TOP2A, CSNK2A2, RASSF7, SFXN3, FOXA1, STK40, CCDC110, CEP104, SZRD1, BLMH, LRFN2, HCN4, CCDC93,
BBS10, ZNF860, SLC2A5, WDR83OS, ZNF525, SELENOK, CFAP410, BCLAF3, PLPPR2, HAGH, TMUB1, VAV2, IMMP2L, CHSY1, UTP14A, DNAJC15, POLR3A, PTGIS, LRRC47, ZNF367, FOXP1, FRS2, SMG5, PPEF1, ZC3H8,
SGSH, ANGPTL4, PFN1, POLK, CTAG2, SMCO4, ZFP82, CHDH, ATG16L2, TBC1D22A, NOC4L, SREBF1, TMEM79, ASPH, HMGA1, CD164, METRNL, ZNF507, RAET1E, CLTC, CHORDC1, AMZ2, GRHPR, OVOL1, ARMC2,
MGAT4D, PHF19, MAN2C1, SUCLG2, ATP5ME, LITAFD, SYCE1, UBE2J1, LRP5, AADAT, CT45A10, EME2, PPAN-P2RY11, GNG5, SCLY, ARL16, CHRM4, PSMA4, PPIP5K1, IQSEC2, SEC16A, GAD2, MYL5, LARP4B, MRPS34,
KIAA0930, CACNB1, SEMA5A, RSPO1, FREM3, YOD1, TRIM35, PDE6B, NTRK3, TALDO1, FAM78A, MIB1, CDKN2A, PTK2B, ARMC7, USP49, SLC1A2, CAPN3, NOM1, NTAQ1, SMIM29, HPN, POF1B, DUSP29, TDG,
CTAGE8, ARL2, OTUB2, KCNE4, THBS2, UQCC6, TFDP1, MMP21, KCNJ2, RNASEH2A, SERPINA4, SERPINA5, DNAJC14, EIF4E3, ANKH, HACD4, POTEM, GOLIM4, GCC2, CRISPLD2, RMDN3, HOXD1, SLC25A23, EXOC1, MYL3,
ZNF552, NPRL3, TATDN1, H2AC12, NUP153, CCM2, FBXO33, HNRNPH2, COA7, ZNF239, SCMH1, MTDH, SMCHD1, COASY, HOXC13, TRMO, CCN4, MACROD1, NKIRAS1, PNLDC1, MTHFR, KAT5, WEE1, BEX5, N4BP2L1,
HERC3, NTF4, PTPN3, HDHD2, PNPT1, DNAJC9, HYI, CD47, PALM2AKAP2, SLX9, KLHDC3, POC1A, GADD45G, PDHB, RFX7, DPEP3, TCEAL5, TMEM175, PNMA5, GAK, SOX8, TTC7A, IGSF22, CRIPTO3, TRIM3,
CLUH, CT55, CSF2RA, DFFA, KRTAP10-4, COMTD1, HOXB4, ACY3, SLC20A1, TNFSF13, NKX2-6, UBXN6, POTEB3, KAT6A, ATG3, NEURL2, VPS16, GATD1, CSNK1G1, FLRT1, DSN1, KIF21B, RAD21, GCM2, ZNF260,
BEGAIN, ZNF791, FGFR1, AFAP1, SLC35D2, ADGRB3, TMED7-TICAM2, TPTEP2-CSNK1E, ARL3, RRP1B, PCDH8, SFXN2, LRPPRC, CACNA1B, PCBP1, GRID1, BORCS6, MTSS2, RBM14-RBM4, MAPK8IP2, UBR7, SLIT3, PRDM12, RET, SLC15A1,
ZCCHC8, PRRT4, TAF10, NBPF10, BCCIP, TUBGCP6, GON7, NOTCH2NLB, GSDMD, UPK1A, KRTAP11-1, NPC1, GGA2, NICN1, CHMP4C, LGALS9C, LRRN4, ANKS1A, LAMB3, GPR142, MMS19, DAOA, COX5A, PHGR1, RAPGEF1,
NYX, BCL2L12, GTF2H4, SCUBE2, ITGB5, LY96, MESP2, C1QBP, SPANXA1, SPANXA2, PRR36, LRRC14, CATIP, MRPL12, IFRD1, DOCK2, HRCT1, OCIAD2, C2CD4D, BAIAP2L1, HPD, HOOK2, SEBOX, DNAJC18, EDF1,
PRAMEF19, CDHR4, GCH1, DXO, SPANXD, KLHL9, TNXB, PSMD2, IKBKG, CLIC1, DNAJB13, ATAT1, ZNF138, GNA15, SPTBN5, MRPL48, PHOSPHO2, CIDEC, RORC, SULT2B1, ZNF679, ARHGEF2, TIMP2, ZNF212, IPO8,
CMPK2, TRAPPC2L, NAPRT, SLC28A1, SVIL, THEM5, CLPTM1L, TGM7, INPP5K, TMEM210, MEIOB, NLRP1, SPINT1, FANCD2OS, MMRN2, CYSRT1, BTBD17, BTBD16, MTHFD2L, ASS1, GRN, SLC39A13, MUC20, WNT8B, TMEM123,
S100A9, SOWAHB, TMEM89, MCOLN2, APOBR, RLN1, RLN2, CELA1, RGPD1, RAB26, LCN10, GNAT1, ZNF550, RPL26L1, PCDH1, GUCY2F, F7, SUSD3, SPRR1B, LYZL6, SLC30A2, SIGLEC6, ARHGAP33, SLC15A4, LRRC55,
AP1M2, GJB1, CABLES2, PPFIA1, MBLAC1, PITPNM3, OCEL1, CELA3B, MUC6, NCMAP, PPBP, DDIT4L, PLIN1, NEK10, MOCS1, ACTG2, FAM180A, FAM167A, LAX1, ECT2, TNFRSF13B, INHBA, HLF, KNDC1, SCARA5,
FFAR3, CPNE6, SPSB3, ATP13A2, FOXD4, PTPRK, RC3H1, CLDN9, KCNG2, GLYCTK, GOLGA6L9, UQCC3, MTMR7, FARP1, CDK3, ZNF575, IL7, NHLRC3, TLR9, IFNL1, RASAL1, SLC12A7, RECQL4, RBM44, PPM1N,
CHEK2, TAS1R3, ST20-MTHFS, CHURC1-FNTB, SOAT1, SLC22A8, TAF11, HTR3C, GPR37L1, CYP4F3, COMMD7, APOBEC3F, LPIN3, KLHDC7B, CREBBP, SF3B2, JADE3, KRT85, STX17, HEYL, VN1R4, RAX2, IGFLR1, ZNF70, SFTPA1,
NUP42, NSD2, SQOR, NAXD, ABHD18, SELENOI, REXO5, MARCHF5, CSTPP1, CFAP210, GARIN5A, TMEM121B, GARIN1B, GARIN2, PRAMEF18, IHO1, FAM90A23, SMIM47, FAM236C, FAM90A7, ARLN, FAM90A12, FAM90A11, FAM90A24, FAM90A22,
ARTN, GOLGA8M, LIF, FAM151A, RSPH9, CYFIP1, SPATA12, TMEM252, SLK, GFY, IGSF10, PGPEP1, TRIM2, RGS8, PSG9, PSG5, ZNF750, EPHA1, SIRPD, KLK4, SST, DCDC2B, SHARPIN, ZNF85, IL1B,
CCL17, MUC16, ZNF429, CCNDBP1, SSR1, NEGR1, CD59, SULT2A1, POLR3G, CDK11B, SCRN2, TNP2, CALHM3, WDR41, LHFPL2, RIMS4, TAGLN3, OTUD7A, NR2C2AP, CXCR1, AQP4, SPANXN5, GLRX5, HCRT, GANC,
SUPT20HL1, VIL1, KRTAP5-10, KCNK6, SPZ1, OR5T1, IL17REL, FOXH1, KRT3, CABP2, TTBK2, AURKB, PLA2G4D, CMTM4, FCN3, TAF3, PDGFRL, AGR3, ACSM6, AK9, AHCY, FUT1, GNPTAB, MOXD1, WFDC10B,
APOL4, SULT1C4, PABPC1L, PTCRA, KCNH6, KCNH1, LRRC31, RRAS2, PTPN6, TGM5, PADI3, DNAH5, ADGRV1, WNT5A, UROD, GALNT8, ZFP36, VPREB3, ABRA, IFI27, POLR1A, KRTAP4-9, KRTAP12-4, LHX6, EMC3,
TLDC2, FAM9C, DEFB105B, ITIH2, ASNS, PRAMEF1, CHD8, TTC1, SLC37A3, HYPK, TREML4, RNF4, MSANTD3-TMEFF1, ATMIN, SLC35B1, RIMBP3B, NUDT18, PDZK1, PLK4, DNAJB11, SLCO1B1, METTL23, RAB2B, TPM3, ABHD14A,
OR13C8, OXTR, KATNA1, ANKRD12, HAUS8, MTERF4, CRYL1, SLC23A3, FBXO3, UQCRHL, TAS2R1, DLAT, BCL7A, EFNA3, ZNF710, LOC100996750, XCL2, LRG1, SIGLEC8, FETUB, CACNA1E, PTH2, CCDC146, CCDC142, LMO2,
IQCC, LIMA1, CNTNAP4, ATXN7L1, RAB19, RAB1A, GFRA4, PGAM4, SCGB3A2, AKR1C3, TANGO2, FAM24B, CUTC, SLC6A6, MED25, PARP9, FGF21, SSX4B, OR6C76, PDE6D, GOLGA7, HMGCLL1, KLHL35, CDK5RAP2, PMPCB,
ANOS1, OR2A25, ELAVL1, ATP6AP1, MAP1LC3A, AUNIP, DEFB1, TRIM61, EDAR, ESM1, FPGS, OR4F6, TMEM230, TMEM17, TBL1XR1, DGUOK, GZMB, NAA30, ZNF25, ADGRB1, CCR8, GOLPH3, PPP1R16A, UGT2A1, ANAPC11,
MRAP2, LSM12, SERPINA1, FOXC2, RPL28, TFF1, TMPRSS3, C1QTNF9B, GIPR, CCNL2, CNIH2, ZNF223, POMGNT1, GPX5, MT3, EPRS1, CENPX, PATJ, ALPG, SMIM40, WDR97, LRMDA, MYMK, TMT1B, FIRRM,
AGA-DT, CCR5AS, KIF1C-AS1, SPMIP6, CADPS2, OGFR, ENTPD6, MPDU1, NPM2, CHMP4B, WNT10A, MPHOSPH8, CDC42EP1, PLA2G2A, BCL6, SPRYD3, ANAPC1, PPA1, LYPD1, PSG3, UBA1, TPTE2, USP14, RNF207, AMT,
EPHA8, IST1, CCDC106, CFAP47, ZNF846, EGR4, DNASE1L1, CHCHD10, COL6A2, SLC22A24, LIME1, MIEN1, ACADSB, TMED4, SLC47A2, FAM163B, PLBD2, CST7, TTLL10, CSF2RB, UNC93B1, SKAP1, OR7G2, RASGEF1B, IL12A,
LIMS2, DDX4, FITM1, NPAS2, VAC14, CLPSL2, ZBED3, PTBP1, GRAPL, SAR1B, GPNMB, GUCA2A, MMP11, KCNK17, GNB3, MAP4K2, FXYD4, GRM4, METTL21A, MAST2, ZNF566, RTEL1, KRTAP5-3, ARSK, STEAP3,
TMEM39B, PRDM2, CLN6, ABCA2, BTF3L4, IKZF5, SLC39A11, POLRMT, GRPEL2, HSP90B1, TMEM129, WDR90, GLIS2, SMIM8, GLRA3, ARRDC5, TDRD5, RPL35, TNFRSF8, ARSG, ARHGEF16, KCNMB3, STAG3, MT1HL1, OLFM1,
GUF1, NT5DC3, SULT1A4, PLCH2, PLCH1, APOA4, KCNJ9, TEF, FAM3C, EPB41, SPDYE4, CPNE2, GFRA3, NUP50, SLC16A11, GNL1, SDR9C7, SACK1G, QRICH2, MEGF9, ARID3A, LILRA5, CISD1, PMPCA, FFAR2,
SMPDL3B, E2F1, IZUMO2, SECTM1, IL15RA, RRAGD, PTPRE, IRF5, PRKCZ, DRAXIN, FKRP, COG5, C2CD2, PGLYRP1, SYCE1L, GCFC2, DDTL, ZAR1L, COX8C, RPF1, GPM6A, HTR3D, RANGRF, ASB1, ASB6,
ZMYM6, SLC2A8, JADE2, STMN3, RHCG, CAPN1, C3AR1, ACAP1, MCRIP2, MTRES1, ENTR1, DUS4L-BCAP29, SKIC3, TAFA5, TOGARAM2, FNDC11, GARIN6, GPR15LG, PRR20G, SLC68A1, CFB, PTCH2, ERGIC2, CAMKK2, BHLHA15,
NPY2R, EPB41L3, PPP1R13B, AHRR, RIPK1, PDXK, ALG2, ADAP1, CALCOCO2, CDK2AP2, FANCC, KLC4, NTN4, EPHA6, IGSF1, KHDC1, OBSL1, MRPL14, ADARB1, KRT6B, KRT6C, COMP, AEBP1, KANSL1L, RASGRP1,
PHF7, NBAS, ATP6V1E1, DOCK11, AKNAD1, NIPAL1, NPFFR1, FBP1, PRAMEF12, KIF7, AP3M1, ICAM3, KCNS2, RAD54L2, ARHGAP27, POC1B-GALNT4, ICMT, ATP6V0A1, CDCA7L, HS3ST4, CPZ, GABRD, LAD1, LYSMD4, CEACAM16,
FCN1, GOLGA6L22, GMDS, NTSR1, LRRFIP1, LDAH, AP1S3, KCNH3, MYCL, EIF3CL, IFNK, RNF149, PARD3B, CSTF1, CHRDL1, IFT57, GIT2, DGKD, INTS1, MPP2, MB21D2, LUZP2, PRELID2, PRAMEF9, PIKFYVE,
B3GNT7, GNAS, SIRAL2, NPIPA8, GNG10, PLK5, DPPA5, CPSF7, RLN3, PKN1, FSCN3, RDH14, NALCN, BSG, MEA1, CRY2, BRINP2, MARCKSL1, ARSD, ARSJ, MOAP1, CEP19, HECTD4, FLII, IMP4,
DOCK3, CLCC1, KMT2E, PML, ABCF2, MATK, CCDC69, ATP8A1, PACS2, IQCK, PPP1R1A, MYBPC2, OSGIN1, EPS8L1, NPAP1, MYBPHL, LILRA4, ARAP2, RNF11, KRTAP10-10, HDHD3, AKAP5, HINT2, LRBA, PRB2,
EIF4A2, LGALS7B, POLR2J2, FOSL1, RAB11FIP3, OLA1, PPIL6, RNF26, PIWIL3, PSMC3IP, CTNNBL1, C5, RMND5B, AP3B2, ABHD12, LRRC72, FOXD4L6, DLK2, PROM1, ABR, MAGI1, RASD1, RPL29, NSMCE4A, ASPNAT,
HEY2, GPR35, GPR37, RCAN2, KIF13B, LRRC75A, CD2AP, BTBD6, CRYBG1, CAVIN1, PWWP3A, CCN6, PALS1, LYSET, FHIP1A, NDUFAF8, CFAP161, H1-8, H4C7, CPHXL, PNMA8C, CIMAP1B, H2BC6, PNMA6F, GOLGA6L25

Link: https://ncbi.nlm.nih.gov/gene/6935
